Organism: Homo sapiens
Source: Harmonizome dataset HMDB Metabolites of Enzymes
Set type: metabolite
Association: protein-metabolite associations by manual literature curation
Measurement: association by literature curation

Genes (34):
PNLIP, LIPA, CPT1B, PLB1, MOGAT3, MGLL, APOC3, PNPLA4, MOGAT1, CPT1A, LPL, APOA1, APOB, APOA5, PNPLA3, CD36, CEL, CETP, DGAT1, CES1, DGAT2, APOE, SLC27A1, LIPC, CPT2,
MOGAT2, PNLIPRP2, LIPE, P4HB, LIPG, PNLIPRP1, LIPF, APOA4, MTTP

Gene list: TG(18:3(9Z,12Z,15Z)/20:1(11Z)/20:5(5Z,8Z,11Z,14Z,17Z))
Link: http://www.hmdb.ca/metabolites/HMDB55228
